Transcription factor: TEAD2 (TEA domain transcription factor 2)
Species: Homo sapiens
Database: ChEA3 tissue library, fibroblast
Content: genes co-expressed with the factor in samples of this tissue

Co-expressed genes (300):
RCOR2, TCF3, MEX3A, RCC2, AIF1L, VRTN, MARCKSL1, SMO, RNF44, CBX2, ITM2C, VANGL2, SALL2, BCL9, ZMYM3, EPHB4, SEPHS1, MYCN, NKAIN1, CAMKV, ERBB2, TBC1D16, LIN28A, SMARCD1, KDM1A,
LIN28B, CRIPTO, SPINDOC, LPCAT1, PNMA3, SALL4, TENT5B, PBX2, NECTIN1, TUBB2B, LRRN1, MAL2, TMEM125, ESRP1, SYT6, CLDN6, KDF1, PLXNB1, F11R, CCDC88C, IGF2BP1, DENND1C, AP1M2, PHC1, N4BP3,
PRSS45P, LLGL1, GLDC, PROM1, NBEAL2, TRIM28, GRIK5, ZFP42, ALPL, ZIC3, NACC1, NMRK2, CD24, YBX2, EPCAM, KCNQ2, FGFR2, ZNF423, SLC7A3, CECR2, NIPSNAP1, DBN1, COBL, UGT3A2, HSD11B2,
TRIM71, CRIP3, GPC4, CRABP1, TDRP, CXADR, SPTBN2, STK26, CNMD, L1TD1, JPH1, ZIC2, KCNK5, PCDH1, LRIG1, PALM3, USP44, ZBTB12, COL26A1, PTPRD, CGNL1, SINHCAF, IGLON5, FADS2, TNFRSF8,
ZNF532, SMARCC1, CBS, SEMA6A, MAP7, SPINT1, JARID2, GPRIN2, AFDN, PDZD4, ZDHHC22, B4GALNT4, BEND4, TRIM24, CLDN7, SNRPN, RASL11B, MTA1, EPHX3, FNBP1L, CBLC, NKX1-2, OTX2, RIMS4, MID1IP1,
PROKR1, DUSP16, CHST4, GABRB3, LSR, CARM1, FBXL19, HAS3, PRSS8, FXYD6, ARHGAP4, GJA1, NECTIN2, SLC25A29, C13orf42, NALF2, TC2N, PRKCQ, EPHA1, NOTCH1, PLA2G3, TTC9, FGFBP3, PLEKHG4B, VASH2,
PLCG1, PPP1R16B, TRAF4, BCR, CACNA2D2, CRMP1, IGSF21, ADD2, SSBP3, TMEM151B, GLT1D1, NLGN4X, ARHGEF16, ARHGAP45, FGFR4, IQGAP2, PIM2, COL9A3, GRAMD1A, CUX2, HCN4, IGF2BP3, TUNAR, LARGE2, DSG2,
KLHL23, SORL1, IL17RD, ANO9, PHF21B, LDB1, PATZ1, RBPMS2, KIF21B, CACNA1B, ACTN3, CGN, ZSCAN10, FBN3, CELSR3, RAB15, WNK2, CACNA1H, SYNGAP1, ENTREP1, ARID3B, DHCR24, CARMIL2, ARAP3, PTPRZ1,
CNTNAP2, CARD11, CDH1, KDR, GALNT17, PRDM14, HS6ST1, FRAT2, KIF26A, GRID2, SBK1, GRB7, FAM131B, SMPDL3B, BNIP3P9, WSCD1, ANP32A, TAFA4, SEMA4C, KLHDC7A, LINGO1, TSTD1, CYP2S1, KLKB1, SEMA4D,
NUDT10, DPYSL3, RBM38, TRAF7, RAC3, CALB1, ST6GAL1, DDR1, ACACA, HNRNPL, IGSF9B, PODXL, PTPN6, HTR7, ADGRL2, CACNG5, CDK18, GTF2I, CACHD1, B4GALNT3, SCG3, HSD17B4, SLC39A1, GABRA5, HMGB3,
POLR3G, CCAR2, OBSL1, TMEFF1, SEMA5B, NHSL3, SLC16A1, CAD, CHD7, IGDCC3, AASS, PALD1, LCK, APELA, MEX3C, ANOS1, PRMT1, SND1, ILF3, TJP3, FAM169A, PRSS50, HOOK1, ENTREP2, PHC1P1,
FSCN1, PLCH1, VWDE, UNC13A, RIMS3, ZBED10P, DLG3, LRATD2, TERF1, FHDC1, NPM3, PTBP1, KRTCAP3, SALL3, TCF15, SREBF2, CDH3, COL18A1, COPG2, GPRC5B, PLPPR3, KNDC1, PLCB3, LHFPL4, SLC29A1
